GO term: regulation of growth hormone secretion
Species: Sus scrofa
Database: Gene Ontology annotations
Description: Any process that modulates the frequency, rate or extent of the regulated release of growth hormone from a cell.
Identifier: GO:0060123
Parent terms: is a regulation of peptide hormone secretion
Regulates: regulates growth hormone secretion
Child terms with annotated genes: positive regulation of growth hormone secretion (2); negative regulation of growth hormone secretion (2)
Aspect: biological process
Evidence codes: IEA electronic annotation

Genes annotated directly (1):
- CHD7 (chromodomain helicase DNA binding protein 7): involved in, IEA

Further genes annotated to more specific terms (4):
ADCYAP1, GHRL, SSTR2, SSTR3
